dihydrofolate synthase activity
Candida albicans SC5314, Gene Ontology annotations

Catalysis of the reaction: ATP + dihydropterate + L-glutamate = ADP + phosphate + dihydrofolate.

Identifier: GO:0008841
Parent terms: is a acid-amino acid ligase activity
Aspect: molecular function
Evidence codes: IBA biological aspect of ancestor; IGI genetic interaction

Genes annotated directly (1):
- CAALFM_C701280CA (dihydrofolate synthase): enables, IGI with SGD:S000004719 PMID:20949076; IBA
